Gene list: 16799977-tableS1
Species: Homo sapiens
Database: Harmonizome dataset GeneSigDB Published Gene Signatures
Study: PMID:16799977
Link: http://genesigdb.org/genesigdb/signaturedetail.jsp?signatureId=16799977-tableS1
Set type: PubMedID
Association: gene-PubMedID associations by PubMedID of publication reporting gene signature
Measurement: association by data aggregation

Genes (37):
RAB40C RTN4 PPP1R3E FGF18 MYCNOS F2RL1 TRPM3 TM4SF1 MSH6 ZNF548 PRSS3 FAM111B BCO2 UST FOXH1 NCOA7 TCERG1 DIP2B XRCC5 RNFT1 PCGF5 EXOSC6 ID4 PHEX HELZ
CYP2E1 ZNF808 FOSL2 SBNO1 AKR1C1 TAB2 HOXA13 FOLR1 CDH22 CHM RTTN TMF1
